Organism: Homo sapiens
Source: Harmonizome dataset GeneRIF Biological Term Annotations
Set type: biological term
Association: gene-biological term associations from literature-supported statements describing functions of genes
Measurement: association by literature curation

Genes (24):
CAMK2D CASP3 CASP8 CASP9 CD55 CDX1 CFTR CHRM1 CXCL12 CXCL8 ITGB6 NOD2 NOG PDCD6IP PRKCA PRKCE PTK2 SLC12A2 SLC9A1 SLC9A2 SLC9A4 TGM2 TLR2 TRPV6

Set: t84
